Organism: Xenopus laevis
Source: Alliance of Genome Resources disease annotations
Evidence codes: IEA electronic annotation

Associated genes (2):
- lim2.L (lens intrinsic membrane protein 2 L homeolog): implicated via orthology, IEA based on LIM2 (Hsa)
- lim2.S (lens intrinsic membrane protein 2 S homeolog): implicated via orthology, IEA based on LIM2 (Hsa)

Disease: cataract 19 multiple types
A cataract that has material basis in homozygous mutation in the LIM2 gene on chromosome 19q13.
Identifier: DOID:0110263
Synonyms: CATARACT 19; CTRCT19; LIM2-RELATED CONDITION
Parent terms: is a autosomal recessive disease; is a cataract
